NSL1 (Saccharomyces cerevisiae): relations recorded in curated interaction databases

NSL1 interacts with CCR4 (BioGRID) [PMID 29158339]; DSN1 (IntAct/BioGRID) [PMID 14565975, 14602074, 14690591, 16429126, 16554755, 20723757 and 10 more]; ENO1 (IntAct) [PMID 14690591]; MDN1 (IntAct) [PMID 14690591]; MRX5 (IntAct) [PMID 14690591]; NDC80 (IntAct) [PMID 23334295]; NHP2 (IntAct) [PMID 14690591]; NUF2 (IntAct) [PMID 23334295]; PCF11 (IntAct) [PMID 14690591]; RPN1 (BioGRID) [PMID 14565975]; RPN2 (BioGRID) [PMID 14565975]; SPC24 (IntAct) [PMID 21179020, 23334295]; SPC25 (IntAct/BioGRID) [PMID 23334295, 24930965]; SSA1 (IntAct/BioGRID) [PMID 14565975, 19536198]; SSA2 (IntAct/BioGRID) [PMID 14565975, 19536198]; UBR2 (BioGRID) [PMID 23408894]; VPS41 (BioGRID) [PMID 18809726].
NSL1 is in a complex with DSN1 (IntAct) [PMID 14633972, 14681455, 16932742].